Set: MP:0004110 transposition of great arteries
Species: Mus musculus
Database: Enrichr library MGI Mammalian Phenotype 2017
Set type: genes associated with a phenotype

Genes (27):
- Sec24b (SEC24 homolog B, COPII coat complex component)
- Prickle1 (prickle planar cell polarity protein 1)
- Ror2 (receptor tyrosine kinase-like orphan receptor 2)
- Patz1 (POZ (BTB) and AT hook containing zinc finger 1)
- Gdf1 (growth differentiation factor 1)
- Invs (inversin)
- Hspg2 (perlecan (heparan sulfate proteoglycan 2))
- Luzp1 (leucine zipper protein 1)
- Tgfbr3 (transforming growth factor, beta receptor III)
- Zic3 (zinc finger protein of the cerebellum 3)
- Dnah5 (dynein, axonemal, heavy chain 5)
- Lefty2 (left-right determination factor 2)
- Kat6a (K(lysine) acetyltransferase 6A)
- Pitx2 (paired-like homeodomain transcription factor 2)
- Drc1 (dynein regulatory complex subunit 1)
- Acvr2b (activin receptor IIB)
- Mks1 (MKS transition zone complex subunit 1)
- Pnn (pinin)
- Smad7 (SMAD family member 7)
- Nodal (nodal growth differentiation factor)
- Cfc1 (cryptic, EGF-CFC family member 1)
- Foxj1 (forkhead box J1)
- Dvl2 (dishevelled segment polarity protein 2)
- Rere (arginine glutamic acid dipeptide (RE) repeats)
- Lefty1 (left right determination factor 1)
- Nrp1 (neuropilin 1)
- Mmp21 (matrix metallopeptidase 21)
